spindle position defective early emb WBPhenotype:0000762
Caenorhabditis elegans, WormEnrichr library RNAi Phenotypes WormBase 2018

Set type: genes associated with a phenotype

Genes (18):
- cdc-42 (Cell division control protein 42 homolog)
- dnc-2 (putative dynactin subunit 2)
- ect-2 (Protein ECT2)
- ekl-1 (Tudor domain-containing protein)
- fzy-1 (WD repeat-containing protein fzy-1)
- gpr-1 (G-protein regulator 1)
- gpr-2 (G-protein regulator 2)
- mat-1 (Cell division cycle protein 27 homolog)
- mel-26 (Protein maternal effect lethal 26;Protein roadkill)
- par-2 (RING-type domain-containing protein)
- pas-3 (Proteasome subunit alpha type-4)
- pfd-6 (putative prefoldin subunit 6)
- rho-1 (Ras-like GTP-binding protein rhoA)
- rpt-6 (26S proteasome regulatory subunit 8)
- skr-1 (Skp1-related protein)
- skr-2 (Skp1-related protein)
- ubc-12 (NEDD8-conjugating enzyme ubc-12)
- use-1 (Vesicle transport protein USE1)
